# large conductance calcium-activated potassium channel activity

Organism: Danio rerio
Source: Gene Ontology annotations
Aspect: molecular function
Evidence codes: IBA biological aspect of ancestor

Enables the transmembrane transfer of potassium by a channel with a unit conductance of 100 to 220 picoSiemens that opens in response to stimulus by concerted actions of internal calcium ions and membrane potential. Large conductance calcium-activated potassium channels are less sensitive to calcium than are small or intermediate conductance calcium-activated potassium channels. Transport by a channel involves catalysis of facilitated diffusion of a solute (by an energy-independent process) involving passage through a transmembrane aqueous pore or channel, without evidence for a carrier-mediated mechanism.

Genes annotated directly (1):
- kcnma1a (potassium calcium-activated channel subfamily M alpha 1a): enables, IBA

Identifier: GO:0060072
Synonyms: BK calcium-activated potassium channel activity; BK KCa channel activity; large conductance KCa channel activity
Parent terms: is a calcium-activated potassium channel activity
